Organism: Homo sapiens
Source: Rat Genome Database disease ontology annotations
Evidence codes: IAGP association of genotype and phenotype

Genes annotated directly (1):
- LARGE1 (LARGE xylosyl- and glucuronyltransferase 1): IAGP from ClinVar; IAGP from OMIM; IAGP from ClinVar PMID:12966029; 5 more

Disease: congenital muscular dystrophy-dystroglycanopathy type A6
A congenital muscular dystrophy-dystroglycanopathy type A that has material basis in homozygous or compound heterozygous mutation in LARGE on 22q12.3.
Identifier: DOID:0111242
Synonyms: congenital muscular dystrophy-dystroglycanopathy with brain and eye anomalies type A6; MDDGA6; muscular dystrophy-dystroglycanopathy (congenital with brain and eye anomalies), type A, 6; Walker-Warburg syndrome or muscle-eye-brain disease, LARGE-related
Parent terms: is a congenital muscular dystrophy-dystroglycanopathy type A
